# MP_ABNORMAL_GLOMERULAR_CAPSULE_PARIETAL_LAYER_MORPHOLOGY

Organism: Mus musculus
Source: MSigDB 2026.2.Mm, Mammalian Phenotype Ontology

any structural anomaly of the outer layer of the glomerular capsule composed of a single layer of simple squamous epithelium

Members (9):
- Bcl2 (B cell leukemia/lymphoma 2)
- Col4a1 (collagen, type IV, alpha 1)
- Cpb2 (carboxypeptidase B2)
- Fam20c (FAM20C, golgi associated secretory pathway kinase)
- Magi2 (membrane associated guanylate kinase, WW and PDZ domain containing 2)
- Pdss2 (prenyl (solanesyl) diphosphate synthase, subunit 2)
- Rrm2b (ribonucleotide reductase M2 B (TP53 inducible))
- Tnfaip2 (tumor necrosis factor, alpha-induced protein 2)
- Wt1 (WT1 transcription factor)

Exact source: MP:0011498
